arteriosclerosis obliterans
Mus musculus, Alliance of Genome Resources disease annotations

Common occlusive arterial disease which is caused by ATHEROSCLEROSIS. It is characterized by lesions in the innermost layer (ARTERIAL INTIMA) of arteries including the AORTA and its branches to the extremities. Risk factors include smoking, HYPERLIPIDEMIA, and HYPERTENSION.

Identifier: DOID:5160
Parent terms: is a arteriosclerosis
Evidence codes: IEA electronic annotation

Associated genes (2):
- H19 (H19, imprinted maternally expressed transcript): marker via orthology, IEA based on H19 (Hsa)
- Thpo (thrombopoietin): marker via orthology, IEA based on THPO (Hsa)
